Gene list: MED20
Species: Homo sapiens
Database: Enrichr library BioPlex 2017
Set type: proteins that physically interact with the named protein or belong to its complex
Resource: http://bioplex.hms.harvard.edu/

Genes (13):
BIRC5, CCNC, CDK19, CDK8, GDF9, LMO2, MED1, MED18, MED19, MED21, MED7, TCL1B, TKT
